Organism: Rattus norvegicus
Source: Gene Ontology annotations
Aspect: cellular component
Evidence codes: IBA biological aspect of ancestor; IEA electronic annotation; ISO sequence orthology

Genes annotated directly (2):
- Col4a1: part of, IBA; IEA; ISO
- Col4a2: part of, IBA; IEA; ISO

Genes annotated directly: part of, IEA; ISO (4):
Col4a4, Col4a3, Col4a5, Col4a6

GO term: collagen type IV trimer
A collagen heterotrimer containing type IV alpha chains; [alpha1(IV)]2alpha2(IV) trimers are commonly observed, although more type IV alpha chains exist and may be present in type IV trimers; type IV collagen triple helices associate to form 3 dimensional nets within basement membranes.
Identifier: GO:0005587
Parent terms: is a network-forming collagen trimer; part of chicken-wire-like collagen network
